DMAC1 (Homo sapiens): relations recorded in curated interaction databases

DMAC1 interacts with APP (BioGRID) [PMID 21832049]; ARHGEF38 (IntAct/BioGRID) [PMID 28514442]; HNRNPD (BioGRID) [PMID 15231747]; MGARP (BioGRID) [PMID 33961781].